ing1
Homo sapiens, Harmonizome dataset GeneRIF Biological Term Annotations

inhibitor of growth family, member 1. This gene encodes a tumor suppressor protein that can induce cell growth arrest and apoptosis. The encoded protein is a nuclear protein that physically interacts with the tumor suppressor protein TP53 and is a component of the p53 signaling pathway. Reduced expression and rearrangement of this gene have been detected in various cancers. Multiple alternatively spliced transcript variants encoding distinct isoforms have been reported. [provided by RefSeq, Jul 2008] (NCBI Entrez Gene Database, 3621)

Set type: biological term
Association: gene-biological term associations from literature-supported statements describing functions of genes
Measurement: association by literature curation

Genes (5):
TP53, ING1, MIR622, SRC, CDKN1A
